# hsa-miR-383-5p

Organism: Homo sapiens
Source: DIANA-TarBase v9

Targets supported by HITS-CLIP (364):
ABCG1, ACIN1, ACO2, ACSL1, ACTN4, ADCY6, ADD1, ADGRF5, ADSS2, AGO3, ANK2, ANKS1B, ARHGAP28, ARID4B, ARK2N, ARMH3, ASPA, ASXL3, ATF7, ATF7-NPFF, ATP1A3, ATP2B4, ATP6V0A1, ATP9A, ATR,
B3GAT1, BAZ2A, BCL10, BCLAF3, BICRAL, BMPR2, C2CD2, C2CD5, CACNA1A, CADM4, CALU, CALY, CAMK1D, CAMLG, CAPN3, CASZ1, CCDC181, CCDC92, CCND2, CCNT2, CDC42SE2, CDH2, CDK14, CDKL3, CEP350,
CISD1, CLPB, CLSTN2, CLTC, CNKSR2, CNTD1, COPB2, CORO1C, CUL4A, CYFIP2, DCAF1, DDB1, DDX19A, DENND11, DENND4A, DENND5B, DHX29, DICER1, DLG1, DNAAF5, DNAH10, DNAJB1, DNAJC3, DNAJC7, DNM3,
DOCK4, DOP1A, DOP1B, DPYSL2, DYNC1H1, DYNC1LI2, EDC4, EEA1, EFTUD2, EGLN1, EIF3H, EIF4E, ELF2, ELOVL5, ELOVL6, ENSG00000249967, ENSG00000258461, ENSG00000260170, ENSG00000260537, ENSG00000266086, ENSG00000273259, ENSG00000285505, ENSG00000285901, ENSG00000288711, EP300,
EPB41L2, EPHA4, ERN1, FAM135A, FASTKD5, FBLN7, FBXL5, FGFR2, FMNL2, FRYL, GAD1, GARRE1, GATAD2B, GBF1, GCLM, GCN1, GLRA3, GLS, GLT8D2, GRIN2A, GRM8, GTF2A1, GTF2B, H4C5, HBEGF,
HDAC9, HIPK1, HIPK2, HIVEP2, HLA-DRB5, HNRNPA1, HS3ST5, HSPA4, IARS1, IFT172, IGF2BP1, IGF2R, INO80B-WBP1, INSR, INTS14, IPO7, IPO9, IPPK, ITPR1, IVNS1ABP, KAT14, KCNN2, KIF1A, KIF1B, KIF21A,
KITLG, KLHL15, KLHL8, LAMC1, LAMTOR1, LATS1, LEO1, LGR5, LPCAT1, LPCAT4, LRRN1, LSAMP, MAIP1, MAN2A1, MAP2K4, MAP3K5, MCF2L2, MCM3, MEMO1, METTL3, MIER3, MINPP1, MKLN1, MLLT3, MOGS,
MRAP2, MSL1, MSL2, MSMO1, MT-CO1, MT-ND1, MTDH, MTUS1, MYT1L, NADSYN1, NAP1L1, NAPA, NBEA, NCAM1, NDFIP1, NDNF, NF1, NFAT5, NFE2L2, NGF, NNT, NOLC1, NPRL3, NR1D2, NRCAM,
NSD1, NTRK3, NUB1, OSBPL1A, P3R3URF-PIK3R3, PAK2, PAK3, PARK7, PCDH9, PCGF5, PCM1, PCSK1N, PDE12, PDE4D, PDS5A, PEF1, PET117, PHACTR3, PHACTR4, PI4K2A, PI4KA, PIK3R3, PITPNM2, PKN2, PMS1,
PPFIBP1, PPM1E, PPP2R5C, PPP2R5E, PRDM2, PRDM5, PRKCSH, PRPF39, PRPF8, PRR14L, PRSS8, PTPN4, PYGM, QKI, QSOX1, RAD1, RALBP1, RBBP7, RBM25, RBM4, RBM6, RCAN1, RCAN2, RGS7BP, RHOBTB2,
RIMKLB, RLIM, RND1, RNF139, RNF141, ROGDI, RPA1, RTN1, SAMD4A, SAMD8, SCN3B, SEC31A, SEMA4G, SEPTIN2, SERPINA3, SETD1A, SH3GL2, SH3GL3, SIPA1L1, SLC1A5, SLC30A5, SLC30A7, SLC30A8, SLC38A1, SLC39A6,
SLC9A6, SLC9B2, SMARCA1, SNAP91, SNX12, SNX14, SOCS7, SORT1, SPAST, SPOCK2, SPPL3, SPRED3, SPRY4, SPTBN1, SQOR, SRGAP2, SRRM4, SRSF2, ST8SIA3, STAT6, STAU2, SUSD4, SWT1, SYN1, SYNRG,
SYT1, SYT4, TAPT1, TBC1D32, TBR1, TIMM8A, TLN2, TM9SF2, TMED2, TMEM263, TNIK, TNRC6B, TOGARAM1, TRAF3, TRIM2, TRIM33, TRIM44, TRMT112, TSC2, TSC22D2, TTC7B, TTLL11, TTN, TYW1, UBA1,
UBE2H, UBE3C, UBQLN4, UBR7, UBXN7, UNC5C, USO1, USP20, USP24, USP32, USP34, VIM, VPS13B, VPS13D, VPS35, VSTM2A, WAC, WBP1, WDFY3, XPO4, XRCC5, YTHDF1, YWHAB, YWHAZ, ZBTB10,
ZBTB44, ZC3H12C, ZC3H13, ZC3H7A, ZDHHC7, ZFR, ZFYVE26, ZMPSTE24, ZMYND11, ZNF207, ZNF264, ZNF436, ZNF462, ZNF770

Targets supported by HITS-CLIP, Luciferase Reporter Assay, Microarrays, Western Blot, qPCR (1):
- PRDX3 (peroxiredoxin 3)

Targets supported by HITS-CLIP, Microarrays, qPCR (3):
CNIH1, NCKAP1, STRN3

Targets supported by HITS-CLIP, PAR-CLIP (5):
ANKRD17, DCTN4, PTBP2, RFX7, SRRM2

Targets supported by Luciferase Reporter Assay (1):
- CCND1 (cyclin D1)

Targets supported by Luciferase Reporter Assay, Microarrays, Western Blot, qPCR (1):
RBMS1

Targets supported by Microarrays, qPCR (7):
MAPKAP1 SOX5 CTNNAL1 MOB4 SLC35A3 SCD MAL2

Targets supported by PAR-CLIP (111):
DCAF7, UBQLN2, FSTL5, PCF11, RAB14, PHLPP2, CLN6, ZNF804A, SMAD4, MACF1, NOL4L, FEM1B, ASTN1, COG3, ARCN1, CLPTM1L, C20orf96, GTPBP2, SUCO, HERC1, DERL1, NXPE1, ASF1A, CPOX, CFAP97,
SENP6, PPP2CB, G3BP2, REST, MAPK1, KIAA1328, EIF1, PROSER3, ATXN2L, PYCARD, NDEL1, ZFAND3, DLST, RPP30, BRI3BP, GLCCI1, SBNO1, PIK3CG, AKAP13, GPHN, CTH, SLC17A7, SP4, IPO8, ALDH1B1,
PIAS2, GLYR1, FARP2, HDAC2, CSNK1G3, BMPR1A, HIVEP1, CLCN3, ATG14, PNISR, PPP2R5D, SLC25A36, POLDIP2, FNDC3B, ITSN2, RFFL, CNIH4, SPOPL, NUDT3, FAM120A, WWTR1, NR3C2, SPG11, FYTTD1, TMEM107,
CCT3, SYNCRIP, DPY30, HERC4, UBE2J1, CDK19, EMP3, PTCH1, BET1L, RAD21, AKIRIN1, KMT2A, MCM2, PPP3R1, CIC, NXT2, LGR4, CDV3, EVI5, ALG11, UBE2D3, UBE4A, ARL6IP1, SF3B3, CNBP,
MDM2, KPNA1, UPF2, RGMB, RPL3, MTPN, BCLAF1, MEF2D, UBB, AFTPH, SLC25A3

Targets supported by Western Blot (2):
BCL2, BAD
